# PSME4

Organism: Homo sapiens
Source: miEAA, NPInter mature

microRNAs (23):
hsa-miR-10b-3p, hsa-miR-1197, hsa-miR-1224-3p, hsa-miR-149-3p, hsa-miR-154-3p, hsa-miR-193a-3p, hsa-miR-196b-3p, hsa-miR-218-1-3p, hsa-miR-29a-3p, hsa-miR-29b-2-5p, hsa-miR-29c-3p, hsa-miR-3065-3p, hsa-miR-3130-3p, hsa-miR-3182, hsa-miR-337-3p, hsa-miR-450a-1-3p, hsa-miR-501-3p, hsa-miR-502-5p, hsa-miR-508-3p, hsa-miR-616-3p, hsa-miR-622, hsa-miR-636, hsa-miR-892b
